Transcription factor: GATAD2B (GATA zinc finger domain containing 2B)
Species: Homo sapiens
Database: ChEA3 tissue library, retina
Content: genes co-expressed with the factor in samples of this tissue

Co-expressed genes (300):
PRRC2C, FOXJ3, WNK1, CNOT4, BAZ2A, SPEN, RP11-206L10.2, SRRM1, ATXN7, PRDM2, TAB3, PHF21A, RPRD2, NCOA6, TRIM44, EP300, PHF8, KANSL1, RBM33, ARID1A, SETD5, ZKSCAN8, TLK1, YLPM1, PHF12,
USF3, RALGAPB, USP42, PLAGL2, GPATCH8, SMG7, TUBGCP4, SCAF4, ATXN2, LATS1, BRD2, WAC, ANKHD1, CBL, SSH2, CLMN, KMT2E, TFCP2, MTF1, INO80D, RAD54L2, MYSM1, KDM2A, KMT2D, CREB5,
DROSHA, ASXL2, NFAT5, EMSY, NCOR1, C2CD3, FOXJ2, UBN2, PHACTR4, ZFP91, ZCCHC14, LRRC37BP1, CDK12, SENP1, FAM193A, POLR2A, SON, FBXO42, AAK1, AP000347.2, GSK3B, PRPF8, SMARCC2, NRG1, HIP1,
GCNT1P1, PROSER1, RFX7, RPGR, SIK3, DCP1A, ZNF318, CREBBP, NUP214, TAF3, R3HDM1, FBXO25, TSC1, EHBP1, WDR26, MSL2, S100PBP, FCHSD2, SP1, PATL1, CNOT1, LRCH3, MDC1, SYNRG, CTC1,
SAP130, ADGRB1, DCAF5, SAMD12, POGZ, TTC21A, NSUN4, SIN3A, R3HDM2, MIDEAS, ELAPOR2, RALGAPA2, CBLL1, ZNF320, GPBP1L1, FBXO11, ZNF83, TMEM131, KMT2C, ARRB2, ARNT, SRRM2, RIMOC1, CASK, SIMC1,
BRPF3, MRTFB, UBR4, ZNF589, ZNF549, USP6NL, USP49, GRK3, TERF2, NIPBL, NR2C2, NF1, PUM1, NFKBIZ, NBPF1, MAP1LC3B, ZNF641, RUBCN, HUWE1, B4GALNT1, VPS53, MED1, AGO3, PCLO, ZNF182,
FBXO48, TAF4, SRGAP2, LUC7L2, PPP1R21, FBXL20, PRPF38A, SRRM4, CFAP276, PAK1, TYW5, NPEPPS, UBXN2B, TRMT10B, SEC61A2, PCBP2, ZNF8, PPP2R5E, TXNL4B, MACROD2, ZBTB40, MLLT10, SPPL3, NPHS1, SEMA4D,
EIF4ENIF1, DEPDC5, ZNF587, AFG3L1P, RCOR3, KDM6B, FNBP4, MAP3K13, ZNF234, IGF2BP2, ZNF778, KMT2A, IL18BP, ADNP, NCBP3, SRSF4, BICD1, PAPOLA, CMIP, PRR14L, ZNF284, GSE1, PPP1R10, PPP1R3E, EIF1,
NPIPB4, ZNF507, SNRNP200, DCAF1, SPDYE2, PAPOLG, TUT4, CTTNBP2NL, MBD5, PKNOX1, DOCK3, RGL4, MRPS31P5, SMYD4, RNF111, ZC3H11A, USP48, HIVEP3, PIP5K1A, UBXN7, RREB1, AGO1, MKLN1, ZNF836, TSPAN18,
SLX4, CELF1, ZNF281, WDR59, RP1-127B20.4, SMG1, TUBE1, KCTD1, CBFA2T2, DCAF10, ZC3H12B, LRRC37B, SOS1, NOL9, DYNC1LI2, ATF7IP, HELZ, GMEB1, CSNK1G1, EAF1, RP11-160C18.2, MED13L, KAT6A, ELK4, UPF2,
GPATCH2L, ZNF609, DZANK1, NFATC2IP, ZNF28, RP11-392A14.9, TBC1D8, BMPR2, DOCK4, SEPTIN14P19, IRGQ, ZNF121, YEATS2, WDR41, TET3, BRD4, ANKRD17, TP53INP2, PM20D1, ZNF616, RICTOR, ARID4A, DNAAF9, TSSK3, ARID3A,
CYP26B1, PAXIP1, ARID3B, SPRY3, TTC28, ZKSCAN1, CCDC93, ARIH2, MON2, TET2, MED14, ZNF624, NPIPB5, ZFP69B, ALK, MAST2, GTF2IP20, ZNF621, USP31, GTF2E1, CDC42BPA, CRLF3, CLASP1, ATXN1L, ZNHIT6
